Gene list: neuron projection morphogenesis (GO:0048812)
Species: Drosophila melanogaster
Database: FlyEnrichr library GO Biological Process GeneRIF Predicted zscore
Set type: genes predicted for the term from their co-expression with genes already linked to it

Genes (12):
- Src42A (Src oncogene at 42A)
- Nipped-A (Nipped-A)
- Wnt5 (Wnt oncogene analog 5)
- Brf (Brf RNA polymerase III subunit)
- unc-5 (unc-5)
- disp (dispatched)
- pod1 (pod1 coronin)
- kuz (kuzbanian)
- robo1 (roundabout 1)
- Ada2a (transcriptional Adaptor 2a)
- kug (kugelei)
- DIP2 (DISCO Interacting Protein 2)
